Organism: Mus musculus
Source: miEAA, NPInter mature

microRNAs (7):
- mmu-miR-1930-5p
- mmu-miR-1933-3p
- mmu-miR-1961
- mmu-miR-1968-5p
- mmu-miR-337-3p
- mmu-miR-674-3p
- mmu-miR-98-5p

microRNA set: Egln2
